Organism: Homo sapiens
Source: KEA3, STRING.bind library
Content: physical partners from STRING

Interacting proteins (13):
- MAGI3 (membrane associated guanylate kinase, WW and PDZ domain containing 3)
- PDZD2 (PDZ domain containing 2)
- PDPK1 (3-phosphoinositide dependent protein kinase 1)
- SGK3 (serum/glucocorticoid regulated kinase family member 3)
- PATJ (PATJ crumbs cell polarity complex component)
- A1BG-AS1 (A1BG antisense RNA 1)
- GRID2IP (Grid2 interacting protein)
- BIRC6 (baculoviral IAP repeat containing 6)
- IGDCC3 (immunoglobulin superfamily DCC subclass member 3)
- LNX1 (ligand of numb-protein X 1)
- CASK (calcium/calmodulin dependent serine protein kinase)
- CYLD (CYLD lysine 63 deubiquitinase)
- DLG5 (discs large MAGUK scaffold protein 5)

Kinase: MAP3K20 (mitogen-activated protein kinase kinase kinase 20)
